Phenotype: tail movement increased
Species: Caenorhabditis elegans
Database: WormBase phenotype annotations
Description: Animals exhibit an increase in the movement of the most posterior portion of the body to a new location compared to control.
Identifier: WBPhenotype:0002307
Parent terms: is a tail behavior variant; is a tail movement variant

Genes whose perturbation gives this phenotype (1):
- pezo-1 (Piezo-type mechanosensitive ion channel component 1): (allele) WBPaper00066270
